Organism: Saccharomyces cerevisiae S288C
Source: Saccharomyces Genome Database phenotype annotations

Genes whose perturbation gives this phenotype (18):
- BCY1 (cAMP-dependent protein kinase regulatory subunit BCY1): null, classical genetics, reduced growth rate on maltose; similar results with sucrose PMID:2823100
- BDF1 (chromatin-binding protein BDF1): null, classical genetics, very slow growth PMID:7816623
- BIM1 (microtubule-binding protein BIM1): reduction of function, systematic mutation set PMID:34663920
- CHO1 (CDP-diacylglycerol-serine O-phosphatidyltransferase): reduction of function, systematic mutation set PMID:34663920
- ENO1 (phosphopyruvate hydratase ENO1): reduction of function, systematic mutation set PMID:34663920
- GSP1 (Ran GTPase GSP1): conditional, classical genetics, permissive temperature (27°C), very slow growth PMID:31372715
- INO1 (inositol-3-phosphate synthase INO1): reduction of function, systematic mutation set PMID:34663920
- LSP1 (lipid-binding protein LSP1): reduction of function, systematic mutation set PMID:34663920
- NSG2 (Nsg2p): reduction of function, systematic mutation set PMID:34663920
- NVJ2 (Nvj2p): reduction of function, systematic mutation set PMID:34663920
- REG1 (protein phosphatase regulator REG1): null, classical genetics PMID:8649403
- RPA49 (DNA-directed RNA polymerase I subunit RPA49): reduction of function, systematic mutation set PMID:34663920
- RPB2 (DNA-directed RNA polymerase II core subunit RPB2): reduction of function, systematic mutation set PMID:34663920
- SHP1 (protein phosphatase regulator SHP1): reduction of function, systematic mutation set PMID:34663920
- SLA1 (cytoskeletal protein-binding protein SLA1): reduction of function, systematic mutation set PMID:34663920
- SNF1 (AMP-activated serine/threonine-protein kinase catalytic subunit SNF1): reduction of function, systematic mutation set PMID:34663920
- STE11 (mitogen-activated protein kinase kinase kinase STE11): reduction of function, systematic mutation set PMID:34663920
- YCR087C-A (uncharacterized protein): reduction of function, systematic mutation set PMID:34663920

Phenotype: utilization of carbon source: decreased (maltose)
Parent terms: is a utilization of carbon source: decreased
